# translational attenuation

Organism: Homo sapiens
Source: Harmonizome dataset GO Biological Process Annotations 2025
Set type: biological process
Association: gene-biological process associations from curated gene annotations
Measurement: association by literature curation

Translational attenuation is a regulatory mechanism analogous to ribosome-mediated transcriptional attenuation. The system requires the presence of a short ORF, called a leader peptide, encoded in the mRNA upstream of the ribosome-binding site and start codon of the gene whose translation is to be regulated. Certain conditions, such as presence of the antibiotic tetracycline in bacteria or amino acid starvation, may cause slowing or stalling of the ribosome translating the leader peptide. The stalled ribosome masks a region of the mRNA and affects which of two alternative mRNA folded structures will form, therefore controlling whether or not a ribosome will bind and initiate translation of the downstream gene. Translational attenuation is analogous to ribosome-mediated transcriptional attenuation, in which mRNA remodeling caused by ribosome stalling regulates transcriptional termination rather than translational initiation. (Gene Ontology, GO_0009386)

Genes (2):
- TRAP1 (TNF receptor associated protein 1)
- YBX2 (Y-box binding protein 2)

Link: http://amigo.geneontology.org/amigo/term/GO:0009386
